Gene list: TG(18:1(11Z)/18:0/20:5(5Z,8Z,11Z,14Z,17Z))
Species: Homo sapiens
Database: Harmonizome dataset HMDB Metabolites of Enzymes
Link: http://www.hmdb.ca/metabolites/HMDB49152
Set type: metabolite
Association: protein-metabolite associations by manual literature curation
Measurement: association by literature curation

Genes (34):
APOA1, APOA4, APOA5, APOB, APOC3, APOE, CD36, CEL, CES1, CETP, CPT1A, CPT1B, CPT2, DGAT1, DGAT2, LIPA, LIPC, LIPE, LIPF, LIPG, LPL, MGLL, MOGAT1, MOGAT2, MOGAT3,
MTTP, P4HB, PLB1, PNLIP, PNLIPRP1, PNLIPRP2, PNPLA3, PNPLA4, SLC27A1
